# macrophage colony-stimulating factor receptor binding

Organism: Canis lupus familiaris
Source: Gene Ontology annotations
Aspect: molecular function
Evidence codes: IBA biological aspect of ancestor; IEA electronic annotation

Binding to a macrophage colony-stimulating factor receptor.

Genes annotated directly (2):
- IL34 (interleukin 34): enables, IEA; IBA
- CSF1 (colony stimulating factor 1): enables, IEA

Identifier: GO:0005157
Synonyms: M-CSF receptor binding; macrophage colony stimulating factor receptor binding
Parent terms: is a cytokine receptor binding
